Gene group: Adenylate cyclases (AC)
Species: Drosophila melanogaster
Database: FlyBase gene groups
Identifier: FBgg0000874
Parent terms: subgroup of Phosphorus-oxygen lyases (POLYA)

Members (13):
- Ac13E (Adenylyl cyclase 13E)
- CG32301 (uncharacterized protein)
- CG32305 (uncharacterized protein)
- ACXD (Adenylyl cyclase X D)
- rut (rutabaga)
- ACXE (Adenylyl cyclase X E)
- ACXB (Adenylyl cyclase X B)
- ACXA (Adenylyl cyclase X A)
- ACXC (Adenylyl cyclase X C)
- Ac78C (Adenylyl cyclase 78C)
- Ac3 (Adenylate cyclase 3)
- Ac76E (Adenylyl cyclase 76E)
- CG43373 (uncharacterized protein)
